FICZ
Homo sapiens, Probes & Drugs

Targets (5):
- AHR (aryl hydrocarbon receptor): biochemical pActivity 10.15; cellular pActivity 6.86
- MEN1 (menin 1): biochemical pActivity 5.5
- FFP: biochemical pActivity 4.25
- KMT2A (lysine methyltransferase 2A): biochemical pActivity 5.5
- MAPT (microtubule associated protein tau): biochemical pActivity 5.62
